# carotenoid dioxygenase activity

Organism: Aspergillus nidulans FGSC A4
Source: Gene Ontology annotations
Aspect: molecular function
Evidence codes: IBA biological aspect of ancestor

Catalysis of the oxidative cleavage of carotenoids.

Genes annotated directly (3):
- ANIA_01643 (carotenoid oxygenase family protein): enables, IBA
- ANIA_01704 (carotenoid oxygenase family protein): enables, IBA
- ANIA_07062 (carotenoid oxygenase family protein): enables, IBA

Identifier: GO:0010436
Parent terms: is a oxidoreductase activity, acting on single donors with incorporation of molecular oxygen, incorporation of two atoms of oxygen
